Organism: Homo sapiens
Source: Enrichr library GWAS Catalog 2025
Set type: genes mapped to variants associated with a trait
Resource: https://www.ebi.ac.uk/gwas

Genes (181):
ACVR1B, ADAMTS7, ADGRA1, AFAP1, AIFM2, ANO4, ARHGEF38, ARHGEF5, ARNT2, ASIC2, ATG2A, BTBD9, BUD13, CACNA1C, CADM2, CCDC178, CCDC7, CD68, CD74, CDH13, CELF4, CEP128, CFAP300, CHIC2, CHRNA3,
CHRNA5, CHRNB4, CLDND1, CLSTN2, CNTN4, CNTNAP5, COBL, CYP2A6, CYP2A7, CYSLTR2, DAPK1, DBH, DDX24, DLG2, DLGAP2, DNAAF1, DOCK5, EDIL3, EEFSEC, EGLN2, ERC2, ESRRG, FAM13A, FANCD2OS, FBLN7,
FERMT2, FGF12, FUT8, GALNT11, GALNT17, GALNTL5, GCKR, GNAS, GNG2, GRID2, GRIK3, GRIP1, GULP1, HCN1, HEATR1, HERC3, HSDL2, HYKK, HYOU1, INSL6, IQCJ, IQCJ-SCHIP1, IREB2, ITGA7, KALRN,
KANK1, KCNC2, KCNH7, KCNIP4, KCTD2, KIAA0825, KIF16B, KPNA4, KSR2, LDB3, LFNG, LILRA6, LRRC4C, LYST, MAGI1, MAPRE3, MARCHF1, MAST4, MCPH1, MCTP1, MDGA2, MGAT4C, MGAT5, MIGA1, MMP12,
MMP3, MOCOS, MSH2, MSRB3, MTG1, MYL10, MYO7A, NBEAL2, NMD3, NPEPL1, NPNT, NRL, NRXN1, NUP205, OCA2, OTOG, PACRG, PAK1, PALM2AKAP2, PAMR1, PARD3B, PDE4D, PDGFRA, PKHD1, PLAGL1,
PNPLA8, PPM1E, PPM1L, PPP4R4, PRKN, PRPF18, PSMA4, PTPRD, PXMP4, R3HDML, RAB6B, RALGPS1, RARB, RB1, RIN3, RIPOR2, RLF, ROBO2, RUVBL1, SARDH, SEMA6D, SERPINA1, SERPINA10, SETD2, SIPA1L1,
SLC25A27, SLC35F3, SLCO3A1, SP100, SPATA31H1, SPINK2, SPOCK1, ST8SIA1, STON1-GTF2A1L, STPG2, SUPT3H, TAFA2, TCF4, TENM2, TET2, TGFB2, THEMIS, TRA2B, TSPAN8, TUT1, UBTD1, ULK4, USP37, VMAC, VWC2,
WDR59, WIF1, WWOX, ZFAND3, ZNF385D, ZPLD1

Gene list: POST BRONCHODILATOR FEV1/FVC RATIO
